Organism: Homo sapiens
Source: Harmonizome dataset GeneRIF Biological Term Annotations
Set type: biological term
Association: gene-biological term associations from literature-supported statements describing functions of genes
Measurement: association by literature curation

Genes (82):
CRIM1, STAT3, CCR2, NOX4, COL1A2, EDN1, GREM1, AKT1, BMP7, AGT, ID1, PRKACA, KNG1, NR1I3, IL13, POSTN, PLOD2, MAPK3, CCN3, BMP2, COL1A1, RHOA, S1PR3, SPARC, PTK2,
ABL1, GSK3A, DOK5, ARID3A, CCN2, S1PR2, ITGA11, CCL18, TGFB1, MMP1, MIR150, IL34, ADORA2A, IL18, AHR, TGFB1I1, FOXF1, IL17A, IL4, EGR3, SMAD1, SOCS1, TIMP1, FBN1, PPARG,
ACE2, MAPK1, TP53, JUN, SERPINE1, TSLP, MAP3K7, THBS1, FLI1, FOSL2, CD40LG, RXFP1, PRKCD, SPP1, CSF1, PTGER4, TLR8, BMP4, CNR1, MSR1, FOSL1, RGCC, FGF2, REN, F2R,
VEGFA, S100A9, IGFBP5, TGFBR1, SEMA7A, SMAD3, TLR4

Set: profibrotic
